Organism: Homo sapiens
Source: Rat Genome Database disease ontology annotations
Evidence codes: IAGP association of genotype and phenotype

Genes annotated directly (1):
- UBA1 (ubiquitin like modifier activating enzyme 1): IAGP from OMIM; IAGP from ClinVar PMID:16199547; IAGP from ClinVar PMID:25741868; 1 more

Disease: VEXAS syndrome
A syndrome that is characterized by blood clots in veins, recurrent fevers, pulmonary abnormalities and vacuoles in myeloid cells and that has material basis in mutation in the UBA1 gene on chromosome Xp11.
Identifier: DOID:0080828
Synonyms: vacuoles, E1 enzyme, X-linked, autoinflammatory and somatic syndrome; VEXAS
Parent terms: is a X-linked monogenic disease; is a syndrome; is a autoimmune disease
